positive regulation of protein localization to chromosome, telomeric region
Sus scrofa, Gene Ontology annotations

Any process that activates or increases the frequency, rate or extent of protein localization to chromosome, telomeric region.

Identifier: GO:1904816
Synonyms: positive regulation of protein localisation to chromosome, telomeric region; positive regulation of protein localization to telomere; up regulation of protein localisation to chromosome, telomeric region; up regulation of protein localization to chromosome, telomeric region; up regulation of protein localization to telomere; up-regulation of protein localisation to chromosome, telomeric region
Parent terms: is a positive regulation of protein localization; is a regulation of protein localization to chromosome, telomeric region
Regulates: positively regulates protein localization to chromosome, telomeric region
Aspect: biological process
Evidence codes: IEA electronic annotation

Genes annotated directly (1):
- GNL3L (G protein nucleolar 3 like): involved in, IEA
